lens fiber cell development
Homo sapiens, Harmonizome dataset GO Biological Process Annotations 2015

The process whose specific outcome is the progression of a lens fiber cell over time, from its formation to the mature structure. Cell development does not include the steps involved in committing a cell to a lens fiber cell fate. A lens fiber cell is any of the elongated, tightly packed cells that make up the bulk of the mature lens in a camera-type eye. (Gene Ontology, GO_0070307)

Link: http://amigo.geneontology.org/amigo/term/GO:0070307
Set type: biological process

Genes (10):
- BFSP1 (beaded filament structural protein 1)
- VIM (vimentin)
- FGFR2 (fibroblast growth factor receptor 2)
- SMARCA4 (SWI/SNF related BAF chromatin remodeling complex subunit ATPase 4)
- BFSP2 (beaded filament structural protein 2)
- WNT7B (Wnt family member 7B)
- FRS2 (fibroblast growth factor receptor substrate 2)
- WNT7A (Wnt family member 7A)
- WNT5B (Wnt family member 5B)
- FGFR3 (fibroblast growth factor receptor 3)
